# positive regulation of lysosomal membrane permeability

Organism: Sus scrofa
Source: Gene Ontology annotations
Aspect: biological process
Evidence codes: IEA electronic annotation

Any process that increases the frequency, rate or extent of the passage or uptake of molecules by the lysosomal membrane.

Genes annotated directly (1):
- LAPTM5 (lysosomal protein transmembrane 5): involved in, IEA

Identifier: GO:0097214
Synonyms: positive regulation of lysosome membrane permeability
Parent terms: is a regulation of lysosomal membrane permeability; is a positive regulation of membrane permeability
